Relations of Homo sapiens TMEM19 in curated interaction databases, through Pathway Commons

TMEM19 interacts with APOA5 (IntAct/BioGRID) [PMID 32296183]; AQP6 (IntAct/BioGRID) [PMID 32296183]; BSCL2 (IntAct/BioGRID/HPRD) [PMID 16189514, 25416956, 31515488, 32296183]; C10orf67 (IntAct/BioGRID) [PMID 32296183]; CD3G (IntAct/BioGRID) [PMID 32296183]; CD79A (IntAct/BioGRID) [PMID 32296183]; CNR2 (IntAct/BioGRID) [PMID 32296183]; CPLX4 (IntAct/BioGRID) [PMID 32296183]; CREB3 (IntAct/BioGRID) [PMID 21516116]; CREB3L1 (IntAct/BioGRID) [PMID 32296183]; DDX39A (BioGRID) [PMID 32393512]; ELAVL1 (BioGRID) [PMID 19322201]; ELOVL4 (IntAct/BioGRID) [PMID 32296183]; FAM210B (IntAct/BioGRID) [PMID 32296183]; FCER1G (BioGRID) [PMID 32296183]; GJB1 (IntAct/BioGRID) [PMID 32296183]; GORAB (IntAct/BioGRID) [PMID 32296183]; GPR42 (IntAct/BioGRID) [PMID 32296183]; GPRC5D (IntAct/BioGRID) [PMID 32296183]; GPX8 (IntAct/BioGRID) [PMID 32296183]; HSD17B13 (IntAct/BioGRID) [PMID 32296183]; KASH5 (IntAct/BioGRID) [PMID 32296183]; LDAF1 (IntAct/BioGRID) [PMID 32296183]; LEPROTL1 (IntAct/BioGRID) [PMID 32296183]; LY6E (IntAct/BioGRID) [PMID 32296183].
TMEM19 interacts with MC4R (IntAct/BioGRID) [PMID 28298427]; MFSD14B (IntAct/BioGRID) [PMID 32296183]; PGRMC2 (IntAct/BioGRID) [PMID 32296183]; PIGP (IntAct/BioGRID) [PMID 32296183]; PTGES (IntAct/BioGRID) [PMID 32296183]; REEP4 (IntAct/BioGRID) [PMID 32296183]; RNF185 (IntAct/BioGRID) [PMID 32296183]; SERTM1 (IntAct/BioGRID) [PMID 32296183]; SLC7A1 (IntAct/BioGRID) [PMID 32296183]; SUSD6 (IntAct/BioGRID) [PMID 32296183]; TEX29 (IntAct/BioGRID) [PMID 32296183]; TLCD4 (IntAct/BioGRID) [PMID 32296183]; TMEM139 (IntAct/BioGRID) [PMID 32296183]; TMEM14B (IntAct/BioGRID) [PMID 32296183]; TMEM154 (BioGRID) [PMID 33961781]; TMEM45A (IntAct/BioGRID) [PMID 32296183].